Organism: Homo sapiens
Source: DSigDB
Evidence: PubChem bioassay activity

Targets (7):
- AR (androgen receptor): AR Potency (uM) 28.1796 uM
- CYP19A1 (cytochrome P450 family 19 subfamily A member 1): Potency 29.8493 uM
- ESR1 (estrogen receptor 1): Potency 0.1679 uM; Potency 0.8485 uM; Ratio Potency (uM) 1.10892 uM
- HCRTR1 (hypocretin receptor 1)
- NFE2L2 (NFE2 like bZIP transcription factor 2): Potency 14.9589 uM; Ratio Potency (uM) 16.7842 uM
- TDP1 (tyrosyl-DNA phosphodiesterase 1): Potency 12.9953 uM; Potency 14.581 uM
- TP53 (tumor protein p53): Potency 10.0 uM

Compound: furazolidone
